# positive regulation of epithelial cell proliferation involved in prostate gland development

Organism: Rattus norvegicus
Source: Gene Ontology annotations
Aspect: biological process
Evidence codes: ISO sequence orthology

Any process that increases the rate, frequency or extent of epithelial cell proliferation that contributes to the progression of the prostate gland over time.

Genes annotated directly (3):
- Ar (androgen receptor): acts upstream of or within, ISO
- Ctnnb1 (catenin beta 1): acts upstream of or within, ISO
- Shh (sonic hedgehog signaling molecule): acts upstream of or within, ISO

Identifier: GO:0060769
Parent terms: is a positive regulation of epithelial cell proliferation; is a positive regulation of developmental process; is a regulation of epithelial cell proliferation involved in prostate gland development; is a positive regulation of reproductive process
Regulates: positively regulates epithelial cell proliferation involved in prostate gland development
